GO Biological Process Annotations 2023
Organism: Homo sapiens
Source: Harmonizome
curated annotations of genes with biological processes

## regulation of citrulline biosynthetic process
Any process that modulates the frequency, rate or extent of citrulline biosynthetic process. (Gene Ontology, GO_1903248)
Genes: ATP2B4

## regulation of guanylate cyclase activity
Any process that modulates the frequency, rate or extent of guanylate cyclase activity. (Gene Ontology, GO_0031282)
Genes: GUCA1A, GUCA1B, NOS1, NOS2, NOS3, RD3

## positive regulation of sphingolipid biosynthetic process
Any process that increases the rate, frequency or extent of sphingolipid biosynthesis. Sphingolipid biosynthesis is the chemical reactions and pathways resulting in the formation of sphingolipids, any of a class of lipids containing the long-chain amine diol sphingosine or a closely related base (a sphingoid). (Gene Ontology, GO_0090154)
Genes: ENPP7, PLA2G6, PRKCD, SIRT3, SPHK2

## protein localization to ciliary inversin compartment
Genes: INVS

## protein localization to plasma membrane raft
A process in which a protein is transported to, or maintained in, a location within a plasma membrane raft. (Gene Ontology, GO_0044860)
Genes: ATP1B1, CAV1, FLOT2, MYADM

## negative regulation of Kit signaling pathway
Any process that stops, prevents or reduces the frequency, rate or extent of Kit signaling pathway. (Gene Ontology, GO_1900235)
Genes: SH2B3

## negative regulation of sarcomere organization
Any process that decreases the rate, frequency or extent myofibril assembly by organization of muscle actomyosin into sarcomeres. The sarcomere is the repeating unit of a myofibril in a muscle cell, composed of an array of overlapping thick and thin filaments between two adjacent Z discs. (Gene Ontology, GO_0060299)
Genes: CAV3

## positive regulation of platelet formation
Genes: PRKDC

## termination of RNA polymerase III transcription
The process in which transcription by RNA polymerase III is terminated; Pol III has an intrinsic ability to terminate transcription upon incorporation of 4 to 6 contiguous U residues. (Gene Ontology, GO_0006386)
Genes: POLR3K

## negative regulation of lamellipodium assembly
Any process that decreases the rate, frequency or extent of the formation of a lamellipodium, a thin sheetlike extension of the surface of a migrating cell. (Gene Ontology, GO_0010593)
Genes: ABI3, NRG1, PLXNB3, SLIT2

## positive regulation of ceramide biosynthetic process
Any process that activates or increases the frequency, rate or extent of ceramide biosynthetic process. (Gene Ontology, GO_2000304)
Genes: ENPP7, PLA2G6, PRKCD, SIRT3, SPHK2

## threonine transport
The directed movement of threonine, (2R*,3S*)-2-amino-3-hydroxybutanoic acid, into, out of or within a cell, or between cells, by means of some agent such as a transporter or pore. (Gene Ontology, GO_0015826)
Genes: SLC1A4

## vesicle tethering to Golgi
Genes: C17orf75, FAM91A1, PHIP, TBC1D23, TRIP11

## regulation of ureteric bud formation
Any process that modulates the developmental process pertaining to the initial formation of the ureteric bud from the Wolffian duct. (Gene Ontology, GO_0072106)
Genes: GATA3, GDNF, SIX1, SIX4

## D-xylose metabolic process
The chemical reactions and pathways involving D-xylose, a naturally occurring plant polysaccharide. (Gene Ontology, GO_0042732)
Genes: DHDH

## glutathione import into mitochondrion
Genes: SLC25A39

## guanine transmembrane transport
Genes: SLC29A1, SLC29A2, SLC29A3

## negative regulation of endodeoxyribonuclease activity
Any process that stops or reduces the rate of endodeoxyribonuclease activity, the hydrolysis of ester linkages within deoxyribonucleic acid by creating internal breaks. (Gene Ontology, GO_0032078)
Genes: GZMA

## regulation of adherens junction organization
Any process that modulates the frequency, rate or extent of adherens junction organization. (Gene Ontology, GO_1903391)
Genes: ADD1, BMP6, PTPN23, RDX, VEGFA

## nuclear-transcribed mRNA catabolic process, RNase MRP-dependent
Genes: ZC3H12A, ZC3H12D

## regulation of SUMO transferase activity
Any process that modulates the frequency, rate or extent of SUMO ligase activity. (Gene Ontology, GO_1903182)
Genes: UBE2I

## protein localization to cytosolic proteasome complex
Genes: ATXN3, BAG6

## regulation of fractalkine production
Any process that modulates the frequency, rate, or extent of fractalkine production. (Gene Ontology, GO_0032644)
Genes: AZU1, TNF

## positive regulation of mRNA polyadenylation
Any process that activates or increases the frequency, rate or extent of mRNA polyadenylation. (Gene Ontology, GO_1900365)
Genes: CPEB1, CPEB3, HSF1, NUDT21

## actin filament bundle retrograde transport
Genes: SHTN1

## negative regulation of integrin-mediated signaling pathway
Any process that stops, prevents or reduces the frequency, rate or extent of integrin-mediated signaling pathway. (Gene Ontology, GO_2001045)
Genes: PHACTR4, SLC2A10

## histone H2A-K15 ubiquitination
The modification of histone H2A by addition of ubiquitin group at lysine 15 (H2A-K15) in metazoans, and at the equivalent residue in other organisms. Monoubiquitin is first attached to H2A-K15 and K63-linked ubiquitin chains are then extended from this monoubiquitin. (Gene Ontology, GO_0036352)
Genes: RNF168

## regulation of mitotic cell cycle, embryonic
Any process that modulates the frequency, rate or extent of replication and segregation of genetic material in the embryo. (Gene Ontology, GO_0009794)
Genes: CTNNB1, FZD3, HES1

## calcium activated phosphatidylcholine scrambling
The movement of a population of phosphatidylcholine molecules from one leaflet of the plasma membrane bilayer to the opposite leaflet as a result of a calcium stimulus. (Gene Ontology, GO_0061590)
Genes: ANO6

## UDP-xylose transmembrane transport
The directed movement of UDP-xylose into, out of or within a cell, or between cells, by means of some agent such as a transporter or pore. UDP-xylose is a substance composed of xylose in glycosidic linkage with uridine diphosphate. (Gene Ontology, GO_0015790)
Genes: SLC35B4

